Gene set: grin2c
Species: Homo sapiens
Database: Harmonizome dataset GeneRIF Biological Term Annotations
Description: glutamate receptor, ionotropic, N-methyl D-aspartate 2C. This gene encodes a subunit of the N-methyl-D-aspartate (NMDA) receptor, which is a subtype of ionotropic glutamate receptor. NMDA receptors are found in the central nervous system, are permeable to cations and have an important role in physiological processes such as learning, memory, and synaptic development. The receptor is a tetramer of different subunits (typically heterodimer of subunit 1 with one or more of subunits 2A-D), forming a channel that is permeable to calcium, potassium, and sodium, and whose properties are determined by subunit composition. Alterations in the subunit composition of the receptor are associated with pathophysiological conditions such as Parkinson's disease, Alzheimer's disease, depression, and schizophrenia. Alternative splicing results in multiple transcript variants. [provided by RefSeq, Jun 2013] (NCBI Entrez Gene Database, 2905)
Set type: biological term
Association: gene-biological term associations from literature-supported statements describing functions of genes
Measurement: association by literature curation

Genes (2):
GPRIN3, GRIN2C
